Organism: Homo sapiens
Source: Enrichr library DepMap WG CRISPR Screens Sanger CellLines 2019
Set type: genes whose CRISPR knockout reduces the fitness of a cancer cell line
Resource: https://depmap.org/

Genes (242):
ACIN1, ACLY, ACTR3B, ADH5, AJM1, AK2, AK4, ANKRD34B, ANKRD36, ANLN, APIP, ARHGEF35, ARHGEF7, ARID3B, ARPC3, ASPM, ATP5MC2, AVPR1A, BAK1, BDP1, BMF, BMPR1A, BPTF, BRCA1, BRPF1,
BRWD1, BTF3, BUD13, C1QL2, CASC3, CCAR1, CCDC12, CCDC174, CCDC86, CCNB1, CDK12, CDK4, CDS2, CEP192, CEP55, CERS2, CFLAR, CHRM4, CLASRP, CLEC18B, CMC1, CNOT1, CNOT2, CNOT9, CNTN1,
COG3, COX20, COX6A1, CRIPTO, CRYGD, CST4, CTPS1, CWC25, CXADR, DDX11, DDX3X, DEFB103B, DEFB128, DEFB4A, DNAJC19, DPCD, DRD5, DROSHA, DYNLL1, E2F3, EDC4, EIF3H, EIF4G1, EIF4G2, EXTL3,
FAM25A, FAM50A, FAM91A1, FBLIM1, FECH, FIBCD1, FNTB, GABARAP, GAL3ST1, GCSH, GLE1, GMNN, H2AC12, H2BC12, HEPN1, HMGB1, HMGB3, HMGN4, HNRNPM, HOXD12, HOXD13, HRAS, HSP90AB1, HSPD1, IFNA1,
IGLON5, IPPK, ITGAV, ITGB5, JUN, KANSL1, KAT5, KCNIP3, KCNJ12, KCTD9, KRT86, KRTAP10-9, KRTAP12-4, KRTAP19-6, KRTAP4-8, KRTAP5-5, LENG1, LGALS9C, LIG1, LIMS4, LIN28A, LLPH, LRRC39, LSM14A, MAPK1,
MAU2, MED12, MED26, MED29, MEIS3, MMGT1, MOB4, MYH9, MYL12A, NBAS, NFE2L3, NFYA, NFYB, NIPBL, NKX2-1, NRBF2, NSRP1, NUMA1, NUP58, NUTM2F, NXF2, OLA1, OSBP, OSTC, PAF1,
PARL, PFDN1, PGAM1, PGK1, PHC1, PHF10, PIGC, PIGY, POTEF, POU5F1, PPIE, PPIL1, PPP1CA, PPP1R14B, PPP4R2, PRAMEF11, PRIMA1, PRKACG, PRP4K, PSMD8, PTK2, PTMS, RAB18, RAB1B, RAF1,
RALBP1, RAP1B, RBM10, RBM18, RFC1, RGS13, RNF103-CHMP3, RNF168, RNF8, RPL26L1, RPN2, SCGB1C1, SEC14L4, SFN, SFSWAP, SHLD1, SHOC2, SIGLEC8, SKA3, SLC25A38, SLC25A5, SLC7A1, SMG7, SMS, SNAPIN,
SNRNP48, SNRPC, SPRR1B, SPRR2G, SRCIN1, SSBP3, SSX1, SSX5, ST3GAL1, ST6GALNAC5, STIL, SUGT1, SVBP, SYT15, TBCC, TEKT4, TLK2, TMEM14B, TMEM258, TPI1, TRPM7, TUBG2, UBA6, UBE2S, UBIAD1,
UBQLN4, VPS35, WBP1, WDR55, WNT6, WWTR1, XAGE3, XCL1, YWHAE, YWHAZ, ZC3H13, ZC3H18, ZMAT2, ZMAT5, ZNF236, ZNF285, ZNF730

Gene set: NCI-H1915
